RNA polymerase II complex binding
Bos taurus, Gene Ontology annotations

Binding to an RNA polymerase II core enzyme, a multisubunit eukaryotic nuclear RNA polymerase typically composed of twelve subunits.

Identifier: GO:0000993
Synonyms: RNA polymerase II core binding; RNAP II core binding
Parent terms: is a RNA polymerase core enzyme binding
Child terms with annotated genes: RNA polymerase II general transcription initiation factor binding (14); RNA polymerase II C-terminal domain binding (7)
Aspect: molecular function
Evidence codes: IBA biological aspect of ancestor; IEA electronic annotation; ISS sequence or structural similarity

Genes annotated directly (12):
- SUPT4H1 (SPT4 homolog, DSIF elongation factor subunit): enables, IBA
- PAF1 (PAF1 homolog, Paf1/RNA polymerase II complex component): enables, ISS; IBA; IEA
- URI1 (URI1 prefoldin like chaperone): enables, IEA; ISS
- ZNF326 (zinc finger protein 326): enables, ISS
- GTF2B (general transcription factor IIB): enables, ISS
- SMYD2 (SET and MYND domain containing 2): enables, ISS
- PCF11 (PCF11 cleavage and polyadenylation factor subunit): enables, IEA; IBA
- CDC73 (cell division cycle 73): enables, IBA; IEA
- CTR9 (CTR9 homolog, Paf1/RNA polymerase II complex component): enables, IBA
- ELOF1 (elongation factor 1): enables, IBA; IEA; ISS PMID:34108662
- RPRD1A (regulation of nuclear pre-mRNA domain containing 1A): enables, IBA
- UVSSA (UV stimulated scaffold protein A): enables, ISS; IBA

Genes annotated directly: enables, IEA (8):
RECQL5 AGO2 WDR43 WAC POLR2M DHX9 RPRD1B RTRAF

Further genes annotated to more specific terms (19):
AR CTDP1 ERCC1 ERCC4 ESR1 FOXF2 GTF2A1 GTF2A2 GTF2E2 GTF2F1 NOP58 PCIF1 RPRD2 RUVBL1 RUVBL2 SCAF1 SCAF4 SCAF8 TAF7
